cellular response to low-density lipoprotein particle stimulus
Macaca mulatta, Gene Ontology annotations

Any process that results in a change in state or activity of a cell (in terms of movement, secretion, enzyme production, gene expression, etc.) as a result of a low-density lipoprotein particle stimulus.

Identifier: GO:0071404
Parent terms: is a response to lipoprotein particle; is a cellular response to lipoprotein particle stimulus
Child terms with annotated genes: low-density lipoprotein particle mediated signaling (3); cellular response to oxidised low-density lipoprotein particle stimulus (9)
Aspect: biological process
Evidence codes: IEA electronic annotation

Genes annotated directly: involved in, IEA (11):
CD36, CD81, CD9, FCER1G, LDLR, LOC699486, RXRA, SOCS5, SREBF2, SYK, TGFB1

Further genes annotated to more specific terms (10):
TLR4 ADTRP TLR6 LPL TICAM1 TREM2 AKT1 CDH13 MIA3 MYD88
